Organism: Drosophila melanogaster
Source: FlyBase gene groups

Members (3):
- AnxB10 (Annexin B10)
- AnxB11 (Annexin B11)
- AnxB9 (Annexin B9)

Gene group: Annexins (ANX)
Identifier: FBgg0000164
